Compounds and their targets, Probes & Drugs
Organism: Homo sapiens

PD169266: FLT3 (covalent; biochemical pActivity 5.25)
PD169314: FLT3 (covalent; biochemical pActivity 5.25)
PD169290: FLT3 (covalent; biochemical pActivity 5.3)
PD169310: FLT3 (covalent; biochemical pActivity 5.31)
PD169312: FLT3 (covalent; biochemical pActivity 5.31)
PD169349: FLT3 (covalent; biochemical pActivity 5.35)
PD169257: FLT3 (covalent; biochemical pActivity 5.37)
PD169273: FLT3 (covalent; biochemical pActivity 5.38)
PD139227: FLT3 (covalent; biochemical pActivity 5.4)
CP 31398 dihydrochloride: FLT3 (covalent; biochemical pActivity 5.42)
PD169298: FLT3 (covalent; biochemical pActivity 5.42)
PD139235: FLT3 (covalent; biochemical pActivity 5.44)
PD169255: FLT3 (covalent; biochemical pActivity 5.44)
PD169311: FLT3 (covalent; biochemical pActivity 5.44)
PD169323: FLT3 (covalent; biochemical pActivity 5.44)
PD169260: FLT3 (covalent; biochemical pActivity 5.45)
PD169317: FLT3 (covalent; biochemical pActivity 5.45)
PD169309: FLT3 (covalent; biochemical pActivity 5.47)
PD169326: FLT3 (covalent; biochemical pActivity 5.49)
PD169250: FLT3 (covalent; biochemical pActivity 5.51)
PD169261: FLT3 (covalent; biochemical pActivity 5.51)
PD139233: FLT3 (covalent; biochemical pActivity 5.52)
PD169355: FLT3 (covalent; biochemical pActivity 5.53)
PD138994: FLT3 (covalent; biochemical pActivity 5.55)
PD169329: FLT3 (covalent; biochemical pActivity 5.55)
PD169259: FLT3 (covalent; biochemical pActivity 5.56)
PD169316: FLT3 (covalent; biochemical pActivity 5.56)
PD169328: FLT3 (covalent; biochemical pActivity 5.56)
PD169277: FLT3 (covalent; biochemical pActivity 5.59)
PD169275: FLT3 (covalent; biochemical pActivity 5.6)
PD139228: FLT3 (covalent; biochemical pActivity 5.62)
PD169337: FLT3 (covalent; biochemical pActivity 5.63)
PD169271: FLT3 (covalent; biochemical pActivity 5.65)
PD169254: FLT3 (covalent; biochemical pActivity 5.66)
PD169300: FLT3 (covalent; biochemical pActivity 5.66)
PD169346: FLT3 (covalent; biochemical pActivity 5.66)
PD169248: FLT3 (covalent; biochemical pActivity 5.68)
PD169291: FLT3 (covalent; biochemical pActivity 5.68)
PD169282: FLT3 (covalent; biochemical pActivity 5.69)
PD169246: FLT3 (covalent; biochemical pActivity 5.71)
